GO term: lipoprotein transport
Species: Escherichia coli K-12
Database: Gene Ontology annotations
Description: The directed movement of any conjugated, water-soluble protein in which the nonprotein group consists of a lipid or lipids, into, out of or within a cell, or between cells, by means of some agent such as a transporter or pore.
Identifier: GO:0042953
Parent terms: is a protein transport; is a lipoprotein localization
Aspect: biological process
Evidence codes: IBA biological aspect of ancestor; IDA direct assay; IEA electronic annotation

Genes annotated directly (3):
- lolA (outer membrane lipoprotein carrier protein): acts upstream of or within, IDA PMID:7628437 | involved in, IEA; IBA
- lolC (lipoprotein release complex - inner membrane subunit): involved in, IEA
- lolE (lipoprotein release complex - inner membrane subunit): involved in, IEA
